Organism: Candida albicans SC5314
Source: Gene Ontology annotations
Aspect: molecular function
Evidence codes: IBA biological aspect of ancestor

Genes annotated directly (1):
- CAALFM_C602980CA: enables, IBA

GO term: pantothenate kinase activity
Catalysis of the reaction: ATP + pantothenate = ADP + D-4'-phosphopantothenate.
Identifier: GO:0004594
Parent terms: is a kinase activity; is a phosphotransferase activity, alcohol group as acceptor
